Organism: Homo sapiens
Source: Harmonizome dataset HMDB Metabolites of Enzymes
Set type: metabolite
Association: protein-metabolite associations by manual literature curation
Measurement: association by literature curation

Genes (120):
AGK, PRKD2, TRPC6, PDZD8, DAGLA, CDIPT, ROCK2, CDC42BPA, PLCE1, PLCD3, CIT, DAGLB, STAC3, PLCD4, LIPF, PRKCH, MOGAT3, LIPE, DGKH, MYO9B, PRKCQ, LIPC, PLCZ1, PLPP3, DGKZ,
ROCK1, PLCG1, DGAT2L6, VAV3, RASGRP1, PNLIP, PNPLA4, KSR1, CHN1, CDS2, DGAT1, RASGRP4, DGAT2, LPL, DGKI, KSR2, PRKCE, PRKCI, UNC13C, GAL3ST1, RASGRP3, UNC13A, PNPLA2, RAF1, SGMS1,
PRKCZ, PITPNM1, DGKB, PLCB3, ARHGAP45, MYO9A, AKAP13, CDC42BPG, LIPG, AWAT2, PGS1, RASSF5, AWAT1, PRKCA, STAC2, STAC, UNC13B, CEL, PRKCG, PLPP1, DGKK, PRKD3, CDS1, CHN2, PNLIPRP1,
PCYT1A, GMIP, TRPC7, RASSF1, MOGAT1, BRAF, VAV1, PLCH2, PNPLA3, DEF8, PRKCB, PLPP2, DGKQ, PNLIPRP3, PLEKHM3, DGKG, TNS2, RAPGEF2, PLCB1, ARAF, PLEKHM1P1, SGMS2, CHPT1, PLCH1, PLCD1,
RACGAP1, CDC42BPB, PLCG2, VAV2, ARHGEF2, ARHGEF28, DGKD, TRPC3, PLCB4, PNLIPRP2, MOGAT2, PRKCD, ARHGAP29, DGKA, RASGRP2, PLEKHM1, SNTG1, PRKD1, PLCB2, DGKE

Set: DG(18:1(11Z)/18:3(9Z,12Z,15Z)/0:0)
Link: http://www.hmdb.ca/metabolites/HMDB07192
